# NCOA1 (nuclear receptor coactivator 1)

Organism: Homo sapiens
Source: ChEA3 tissue library, brain
Content: genes co-expressed with the factor in samples of this tissue

Co-expressed genes (300):
CACNA1E, PSD3, DLG2, SPTBN1, TMOD2, ANK2, NRXN1, GABRA2, SORBS1, GRIA2, LONRF2, MAP2, ARFGEF3, SGIP1, AKAP11, SCN2A, SORL1, MYO5A, ATP8A2, TNR, KIF5C, ST8SIA3, MAP3K5, CPEB4, PRKCB,
REPS2, GRIA3, ARHGAP20, FRRS1L, ARHGEF12, ACSL6, NALCN, NEGR1, GABRG1, ADAM22, HIVEP2, LSAMP, RIMS1, SMARCA2, PLPPR4, ADGRB3, CNTN1, CLASP2, EXOC6B, RGS7BP, SPTAN1, FRMPD4, RGS7, ATP8A1, NTRK3,
CALM1, ARHGEF9, AK5, PREPL, DOCK9, SCN8A, NR3C2, PDE4DIP, WDFY3, SHC3, TRIM2, SLC7A14, DOCK3, SYT11, DNM3, SECISBP2L, CADM2, DCLK1, MAP1A, SPARCL1, KCNQ5, RAPGEF4, KCNA2, CACNB4, ATP9A,
GRM5, UBR3, ITPR1, MBNL2, FUT9, SLC4A10, RTN4, CHL1, ATXN1, ARHGAP21, MRTFB, GABRB2, PTPRT, ANKS1B, PJA2, RYR2, MYCBP2, FRY, ARAP2, KCNMA1, PEX5L, HPCAL4, MAPK1, AKT3, GDA,
PPP3CA, HLF, DGKI, SYNE1, HERC1, DLGAP1, GAD2, EPS15, KIF1B, WDR47, PRKACB, CPE, HCN1, LRRC7, DOK6, ERICH3, UNC13A, C11orf87, STXBP5L, RAPGEF5, NEBL, TNIK, GUCY1A2, ANK3, STXBP5,
GRIN2A, GRIN2B, SV2B, PPP1R12B, SLC24A2, UNC80, DTNA, GPRASP1, TTLL7, PDZD2, PLCB1, CNKSR2, DNAJC6, VPS13D, SERINC1, CDKL5, PEG3, PPP1R16B, DOCK4, LDLRAD4, ATP2B1, RBFOX1, CLIP4, MOAP1, GLS,
NAPB, JAKMIP1, HSPA12A, GPR155, PDE8B, DST, GABRA4, SLC1A2, CACNA2D1, AQP4, LRP1B, BLTP1, BMPR2, PPP2R2B, KCNB1, GABRG2, KIF3A, CAMK1D, LMBRD2, MTURN, ARHGAP26, ARHGAP32, SYN2, NR1D2, ATP2B2,
PPFIA2, GAS7, ZNF365, ASTN1, CPEB3, PRUNE2, CTNNA2, GPR158, PPP3R1, UNC13C, MYRIP, KCNQ3, GPR179, KCNH1, NBEA, MEF2C, CSRNP3, CAMSAP2, NCOA7, PRNP, RANBP3L, SUSD4, GPM6A, PIK3R1, KRT222,
GRIK2, BRINP2, ATP1A2, CLVS2, GUCY1B1, CREG2, PURA, PCLO, KALRN, AJAP1, OPCML, ELMOD1, EPHA6, LRRTM2, CLCN4, GABRA1, ADD3, CALN1, MYO9A, SYT16, SLC8A1, IPCEF1, RORA, TACC1, INPP4A,
KIAA0513, ETNPPL, KCNA1, NECAB1, KBTBD11, ADCY2, KIAA1549L, SCN1A, ADCY5, SLC4A4, GLUD1, DGKG, PTPN11, ATP13A4, SYNPR, ACTN2, CHN1, PRKCE, FAM135B, RAB6A, KCNAB1, GRAMD1B, SLC6A1, C1orf115, PRKCA,
GABRB1, NSF, DYNC1I1, ZYG11B, LYST, CAMK4, RABGAP1L, IGIP, RAB11FIP4, CTNND2, PCDH9, WDR7, MRO, LRRK2, PI4KA, SNAP91, VSNL1, CNNM1, AKAP6, DYNC1H1, SLC1A1, ZNF25, SPTBN2, CYFIP2, KIAA0319,
SYT1, VXN, OXR1, CCSAP, KIF5A, HECTD4, MACF1, ATP6V1A, NAP1L2, PAK3, LMO3, APC, PTPN4, CYRIA, GPD1L, SOWAHA, SRPK2, ADCY1, KCTD16, IDS, ZMYND11, SPOCK3, PPP2R2C, HS6ST3, DMXL2
